formation of primary germ layer
Danio rerio, FishEnrichr library Phenotype GeneRIF Predicted zscore

Set type: genes predicted for the term from their co-expression with genes already linked to it

Genes (89):
- ajuba (ajuba LIM protein)
- akt2 (AKT serine/threonine kinase 2)
- alcamb (activated leukocyte cell adhesion molecule b)
- amotl2a (angiomotin like 2a)
- apela (apelin receptor early endogenous ligand)
- arf1 (ARF GTPase 1)
- arf5 (ADP-ribosylation factor 5)
- bmp2b (bone morphogenetic protein 2b)
- bms1 (BMS1 ribosome biogenesis factor)
- ccnd1 (cyclin D1)
- cdkn1ca (cyclin dependent kinase inhibitor 1Ca)
- cdx4 (caudal type homeobox 4)
- cemip2 (cell migration inducing hyaluronidase 2)
- cers2b (ceramide synthase 2b)
- crabp2b (cellular retinoic acid binding protein 2, b)
- ddx27 (DEAD-box helicase 27)
- dld (deltaD)
- dpy30 (dpy-30 histone methyltransferase complex regulatory subunit)
- dusp6 (dual specificity phosphatase 6)
- dvl2 (dishevelled segment polarity protein 2)
- efnb2b (ephrin B2b)
- elavl1a (ELAV like RNA binding protein 1a)
- ephb4b (eph receptor B4b)
- etv4 (ETS variant transcription factor 4)
- fbl (fibrillarin rRNA 2'-O-methyltransferase)
- fgf3 (fibroblast growth factor 3)
- fgf8a (fibroblast growth factor 8a)
- fgfr1a (fibroblast growth factor receptor 1a)
- fn1a (fibronectin 1a)
- foxc1a (forkhead box C1a)
- foxi1 (forkhead box i1)
- frem1b (Fras1 related extracellular matrix 1b)
- fzd7a (frizzled class receptor 7a)
- fzd7b (frizzled class receptor 7b)
- gar1 (GAR1 ribonucleoprotein)
- gpc4 (glypican 4)
- greb1 (growth regulating estrogen receptor binding 1)
- hcfc1a (host cell factor C1a)
- hdac1 (histone deacetylase 1)
- heatr1 (HEAT repeat containing 1)
- her11 (hairy-related 11)
- her7 (hairy and enhancer of split related-7)
- her8a (hairy-related 8a)
- hes3 (hes family bHLH transcription factor 3)
- hspb1 (heat shock protein family B (small) member 1)
- id1 (inhibitor of DNA binding 1, HLH protein)
- igf2bp1 (insulin like growth factor 2 mRNA binding protein 1)
- irx7 (iroquois homeobox 7)
- itga5 (integrin subunit alpha 5)
- jam3b (junctional adhesion molecule 3b)
- lamb1a (laminin subunit beta 1a)
- meox1 (mesenchyme homeobox 1)
- metap2b (methionyl aminopeptidase 2b)
- msgn1 (mesogenin 1)
- msna (moesin a)
- myf5 (myogenic factor 5)
- ncaph (non-SMC condensin I complex, subunit H)
- net1 (neuroepithelial cell transforming 1)
- nog1 (noggin 1)
- nop10 (NOP10 ribonucleoprotein homolog (yeast))
- nrarpa (NOTCH regulated ankyrin repeat protein a)
- nucleolin (nucleolin multifunctional protein)
- olig4 (oligodendrocyte transcription factor 4)
- pard6gb (par-6 family cell polarity regulator gamma b)
- pes1 (pescadillo ribosomal biogenesis factor 1)
- plod1a (procollagen-lysine, 2-oxoglutarate 5-dioxygenase 1a)
- pnn (pinin, desmosome associated protein)
- psenen (presenilin enhancer, gamma-secretase subunit)
- qkia (QKI, KH domain containing, RNA binding a)
- rarab (retinoic acid receptor, alpha b)
- ror2 (receptor tyrosine kinase-like orphan receptor 2)
- ruvbl2 (RuvB-like AAA ATPase 2)
- ryk (receptor like tyrosine kinase)
- sae1 (SUMO1 activating enzyme subunit 1)
- sec31a (SEC31 homolog A, COPII coat complex component)
- selenoh (selenoprotein H)
- sfrp1a (secreted frizzled-related protein 1a)
- smad5 (SMAD family member 5)
- smarca4a (SWI/SNF related BAF chromatin remodeling complex subunit ATPase 4a)
- smo (smoothened, frizzled class receptor)
- snai1a (snail family zinc finger 1a)
- snu13b (SNU13 homolog, small nuclear ribonucleoprotein b (U4/U6.U5))
- ssrp1a (structure specific recognition protein 1a)
- sulf1 (sulfatase 1)
- vangl2 (VANGL planar cell polarity protein 2)
- wls (Wnt ligand secretion mediator)
- wnt5b (wingless-type MMTV integration site family, member 5b)
- yap1 (Yes1 associated transcriptional regulator)
- ybx1 (Y box binding protein 1)
